Organism: Drosophila melanogaster
Source: Gene Ontology annotations
Aspect: biological process
Evidence codes: IBA biological aspect of ancestor; IEA electronic annotation; IEP expression pattern; IMP mutant phenotype; TAS traceable author statement

Genes annotated directly (6):
- Faa (Fumarylacetoacetase): involved in, IBA; IEA
- GstZ1 (Glutathione S transferase Z1): involved in, IBA; IEA
- GstZ2 (Glutathione S transferase Z2): involved in, IBA; IEA
- hgo (homogentisate 1,2-dioxygenase): involved in, TAS PMID:38165175; IEA; IBA
- Hn (Henna): involved in, IMP PMID:1417795; IEP PMID:17376153; IEA; IBA
- Tat (Tyrosine aminotransferase): involved in, IMP PMID:33319750; IBA; IEA

GO term: L-phenylalanine catabolic process
The chemical reactions and pathways resulting in the breakdown of L-phenylalanine.
Identifier: GO:0006559
Synonyms: L-phenylalanine breakdown; L-phenylalanine catabolism; L-phenylalanine degradation
Parent terms: is a amino acid catabolic process; is a aromatic amino acid catabolic process; is a proteinogenic amino acid catabolic process
